microRNA set: iron ion transport (GO:0006826)
Species: Homo sapiens
Database: miEAA, GO Annotations indirect mature

microRNAs (286):
hsa-let-7g-5p, hsa-miR-4793-3p, hsa-miR-1537-3p, hsa-miR-196a-3p, hsa-miR-671-5p, hsa-miR-6740-3p, hsa-miR-203b-3p, hsa-miR-1827, hsa-miR-1199-3p, hsa-miR-6771-3p, hsa-miR-4421, hsa-miR-3927-3p, hsa-miR-744-5p, hsa-miR-5699-3p, hsa-let-7f-5p, hsa-miR-34a-5p, hsa-miR-1299, hsa-miR-1251-3p, hsa-miR-6127, hsa-miR-519a-5p, hsa-miR-3926, hsa-miR-551b-5p, hsa-miR-214-3p, hsa-miR-550a-3p, hsa-miR-655-5p,
hsa-miR-3133, hsa-miR-4500, hsa-miR-3190-5p, hsa-miR-661, hsa-miR-4252, hsa-miR-519b-5p, hsa-let-7d-5p, hsa-miR-3622b-3p, hsa-miR-335-5p, hsa-miR-3664-3p, hsa-miR-10a-5p, hsa-miR-582-5p, hsa-miR-7160-5p, hsa-miR-30c-2-3p, hsa-miR-3191-5p, hsa-miR-22-3p, hsa-miR-484, hsa-miR-4750-5p, hsa-miR-5047, hsa-miR-6893-5p, hsa-miR-4776-5p, hsa-miR-597-3p, hsa-miR-182-5p, hsa-miR-4753-3p, hsa-miR-489-3p,
hsa-miR-125a-5p, hsa-miR-1908-3p, hsa-miR-523-5p, hsa-miR-1273h-5p, hsa-miR-4468, hsa-miR-181c-5p, hsa-miR-4768-5p, hsa-miR-1233-5p, hsa-miR-6129, hsa-miR-3196, hsa-miR-152-5p, hsa-miR-3910, hsa-miR-6833-3p, hsa-miR-4655-5p, hsa-let-7c-5p, hsa-miR-200a-3p, hsa-miR-7106-5p, hsa-miR-514b-3p, hsa-miR-181b-5p, hsa-miR-4777-5p, hsa-miR-1252-5p, hsa-miR-4446-5p, hsa-miR-6788-5p, hsa-miR-924, hsa-miR-7850-5p,
hsa-miR-17-3p, hsa-miR-2117, hsa-miR-873-3p, hsa-miR-766-3p, hsa-miR-6799-5p, hsa-miR-6070, hsa-miR-4670-5p, hsa-miR-451b, hsa-miR-4795-3p, hsa-miR-7110-3p, hsa-miR-518f-5p, hsa-miR-1285-3p, hsa-miR-203a-3p, hsa-miR-519c-5p, hsa-miR-7-5p, hsa-miR-6831-5p, hsa-miR-181d-5p, hsa-miR-6825-5p, hsa-miR-186-5p, hsa-miR-6895-3p, hsa-miR-668-3p, hsa-miR-711, hsa-miR-149-3p, hsa-miR-526a-5p, hsa-miR-6769b-3p,
hsa-miR-4451, hsa-miR-7111-3p, hsa-miR-6845-3p, hsa-miR-4723-3p, hsa-miR-508-5p, hsa-miR-513a-3p, hsa-miR-375-3p, hsa-miR-939-3p, hsa-miR-6780a-5p, hsa-miR-215-5p, hsa-miR-6856-3p, hsa-miR-513c-3p, hsa-miR-4733-5p, hsa-miR-30c-1-3p, hsa-miR-485-5p, hsa-miR-124-3p, hsa-miR-24-3p, hsa-miR-5006-3p, hsa-miR-548c-3p, hsa-miR-122-5p, hsa-miR-342-3p, hsa-let-7a-5p, hsa-miR-3622a-3p, hsa-miR-3183, hsa-miR-4790-3p,
hsa-miR-2113, hsa-miR-4663, hsa-miR-1227-3p, hsa-miR-6729-3p, hsa-miR-941, hsa-miR-3913-5p, hsa-miR-4698, hsa-miR-548ai, hsa-miR-6884-5p, hsa-miR-182-3p, hsa-miR-6849-3p, hsa-miR-548ag, hsa-miR-9-5p, hsa-miR-3667-5p, hsa-miR-511-5p, hsa-miR-8072, hsa-miR-665, hsa-miR-181a-5p, hsa-miR-570-5p, hsa-miR-3671, hsa-miR-518d-5p, hsa-miR-6499-5p, hsa-miR-636, hsa-miR-4736, hsa-miR-223-5p,
hsa-miR-10b-5p, hsa-miR-101-3p, hsa-miR-6889-5p, hsa-miR-769-5p, hsa-miR-6809-3p, hsa-miR-192-5p, hsa-miR-6821-3p, hsa-miR-339-5p, hsa-miR-4520-2-3p, hsa-miR-130b-5p, hsa-miR-4738-3p, hsa-miR-4725-5p, hsa-miR-4786-3p, hsa-miR-627-5p, hsa-miR-6720-5p, hsa-miR-4696, hsa-miR-6130, hsa-miR-656-3p, hsa-miR-3614-5p, hsa-miR-6883-5p, hsa-miR-4755-5p, hsa-miR-3940-3p, hsa-miR-5694, hsa-miR-4778-5p, hsa-miR-16-5p,
hsa-miR-3606-3p, hsa-miR-5010-3p, hsa-miR-4639-5p, hsa-miR-4262, hsa-miR-6754-3p, hsa-miR-3689b-3p, hsa-miR-4467, hsa-miR-628-5p, hsa-miR-126-5p, hsa-miR-1301-3p, hsa-miR-4705, hsa-miR-6817-3p, hsa-miR-8067, hsa-miR-875-3p, hsa-miR-3158-5p, hsa-miR-4510, hsa-miR-4458, hsa-miR-518e-5p, hsa-miR-6873-3p, hsa-miR-514a-3p, hsa-miR-4649-3p, hsa-miR-887-5p, hsa-miR-6079, hsa-miR-6816-5p, hsa-let-7b-5p,
hsa-miR-522-5p, hsa-miR-4496, hsa-miR-548m, hsa-let-7i-5p, hsa-miR-612, hsa-miR-383-5p, hsa-miR-3689a-3p, hsa-miR-5189-5p, hsa-miR-26b-5p, hsa-miR-940, hsa-miR-136-5p, hsa-miR-6747-3p, hsa-miR-607, hsa-miR-6864-5p, hsa-miR-6508-5p, hsa-miR-548s, hsa-miR-8063, hsa-miR-651-3p, hsa-miR-8077, hsa-miR-4728-5p, hsa-miR-4535, hsa-miR-6830-3p, hsa-miR-3680-5p, hsa-miR-374b-5p, hsa-miR-6126,
hsa-miR-4743-3p, hsa-miR-6808-5p, hsa-miR-7703, hsa-miR-216b-3p, hsa-miR-6860, hsa-miR-6760-5p, hsa-miR-5579-5p, hsa-miR-3185, hsa-miR-942-5p, hsa-miR-6785-5p, hsa-miR-3929, hsa-miR-6500-3p, hsa-miR-412-3p, hsa-miR-423-3p, hsa-miR-3960, hsa-miR-3074-5p, hsa-miR-17-5p, hsa-miR-4767, hsa-miR-3122, hsa-miR-3187-5p, hsa-miR-520c-5p, hsa-miR-3180, hsa-miR-155-5p, hsa-miR-6128, hsa-miR-3180-3p,
hsa-miR-450a-1-3p, hsa-miR-200c-5p, hsa-miR-6513-5p, hsa-miR-6512-3p, hsa-miR-30b-3p, hsa-miR-3714, hsa-miR-218-5p, hsa-miR-4478, hsa-miR-6777-5p, hsa-miR-6728-3p, hsa-miR-4722-3p, hsa-miR-302b-5p, hsa-miR-6133, hsa-miR-6727-3p, hsa-miR-6837-3p, hsa-miR-3664-5p, hsa-miR-6501-3p, hsa-miR-3689c, hsa-miR-302d-5p, hsa-miR-506-3p, hsa-miR-6846-3p, hsa-let-7e-5p, hsa-miR-5591-3p, hsa-miR-98-5p, hsa-miR-6853-5p,
hsa-miR-6873-5p, hsa-miR-4511, hsa-miR-6779-5p, hsa-miR-6778-5p, hsa-miR-19a-3p, hsa-miR-4529-3p, hsa-miR-210-3p, hsa-miR-449b-3p, hsa-miR-3613-3p, hsa-miR-548ba, hsa-miR-320a-3p
